CIMAP1C (Homo sapiens): relations recorded in curated interaction databases

CIMAP1C interacts with BAG4 (IntAct/BioGRID) [PMID 32296183]; CARNMT1 (IntAct/BioGRID) [PMID 26186194, 28514442, 33961781]; CLPB (BioGRID) [PMID 33961781]; CYSRT1 (IntAct) [PMID 32296183]; GGPS1 (BioGRID) [PMID 33961781]; HSPA6 (BioGRID) [PMID 33961781]; HSPA8 (BioGRID) [PMID 33961781]; HSPD1 (BioGRID) [PMID 33961781]; LONP1 (BioGRID) [PMID 33961781]; STAMBP (IntAct/BioGRID) [PMID 26186194, 28514442, 33961781].